GO term: regulation of respiratory gaseous exchange by nervous system process
Species: Gallus gallus
Database: Gene Ontology annotations
Description: A process carried out by the nervous system that is required for the proper control of respiratory gaseous exchange. This process occurs in the respiratory center of the brain in vertebrates.
Identifier: GO:0002087
Synonyms: neurological control of breathing; regulation of respiratory gaseous exchange by neurological system process
Parent terms: is a regulation of respiratory system process; is a nervous system process
Aspect: biological process
Evidence codes: IBA biological aspect of ancestor; IEA electronic annotation

Genes annotated directly (2):
- PHOX2B (paired like homeobox 2b): involved in, IEA
- TSHZ3 (teashirt zinc finger homeobox 3): involved in, IBA
